Disease: Brachycephaly
Species: Homo sapiens
Database: DisGeNET, all sources
UMLS: C0221356
Class: Congenital Abnormality

Score 0.3 or more (17):
- TCF12 (transcription factor 12)
- TWIST1 (twist family bHLH transcription factor 1)
- ZIC1 (Zic family zinc finger 1)
- FGFR3 (fibroblast growth factor receptor 3)
- EFNB1 (ephrin B1)
- ERF (ETS2 repressor factor)
- FGFR1 (fibroblast growth factor receptor 1)
- FGFR2 (fibroblast growth factor receptor 2)
- ALX4 (ALX homeobox 4)
- BMP2 (bone morphogenetic protein 2)
- EZH2 (enhancer of zeste 2 polycomb repressive complex 2 subunit)
- SMAD6 (SMAD family member 6)
- NELL1 (neural EGFL like 1)
- BBS9 (Bardet-Biedl syndrome 9)
- IFT122 (intraflagellar transport 122)
- WDR35 (WD repeat domain 35)
- FREM1 (FRAS1 related extracellular matrix 1)

Score 0.1 to 0.3 (167):
TRAPPC9, ACOX1, ADSL, AGA, ATIC, RERE, ATP7A, ATRX, BRAF, BUB1B, RUNX2, CD19, MS4A1, CD81, CDH11, COL11A1, CR2, CTSK, EXT2, FBN1, FBN2, FKTN, FLII, FUCA1, GABRD,
GATA1, GJA1, GRIA3, HCFC1, HNRNPK, HSPA9, LIG4, LRP5, MAF, MECP2, MGAT2, KMT2A, MMP2, MMP14, NFKB1, NFKB2, PDE4D, POR, PRKAR1A, PRKCD, PTCH1, PTH1R, PTPN11, ALDH18A1, RAD21,
RAF1, RMRP, SCN8A, SIM1, SKI, SMS, SOS1, TBX2, TCF4, TCF20, TCOF1, UBE3A, XRCC4, PCGF2, ALX1, USP9X, SMC1A, KCNAB2, PTCH2, TNFSF12, SMC3, NRXN1, CHST3, PIGL, MPDU1,
POLR1C, TECPR2, WASHC5, RBM8A, MED12, SLC12A6, HUWE1, PQBP1, IRX5, DEAF1, RAI1, PNPLA6, RAB3GAP1, RAB18, KDM1A, IQSEC2, POGZ, SATB2, SPECC1L, MED13L, ADNP, TNFRSF13B, RAB3GAP2, NIPBL, SETBP1,
CNTNAP2, AUTS2, ZBTB20, B3GAT3, INTU, PGAP2, PCLO, ICOS, DSE, SLC25A24, POLR1D, ZDHHC9, PHF21A, WAC, TDP2, NBAS, PIGT, OTUD6B, PTRH2, SUFU, RAB23, NANS, RNF216, TMCO1, SETD5,
CHD7, PIGV, NGLY1, MBD5, HDAC8, CYP26B1, CCDC47, THAP11, TBC1D24, ARID1B, ZSWIM6, FKBP10, PRDM16, UPF3B, SRD5A3, TBL1XR1, ALG9, EHMT1, ALG13, CENPT, ADAMTS10, LAS1L, PIGO, PIGY, UBE3B,
ADAMTSL1, PGAP3, NACC1, CHST14, TNFRSF13C, TTC8, AMER1, B3GLCT, ESCO2, AFG2A, TAPT1, TUBB, STAC3, NALCN, PIGW, UNC80, CTU2

Score below 0.1, mostly text-mined (2):
- MFAP4 (microfibril associated protein 4)
- SMOC2 (SPARC related modular calcium binding 2)
